Gene list: PMC2943488__F1
Species: Homo sapiens
Database: Harmonizome dataset PFOCR Pathway Figure Associations 2023
Description: Schematic of the drug- and cytokine-induced hepatocellular death signaling network, curated from literature references-, - (Pathway Figure Optical Character Recognition, )
Study: PMC2943488
Link: https://pfocr.wikipathways.org/figures/PMC2943488__F1.html
Set type: pathway

Genes (24):
BAD, BAX, BID, CASP10, CASP3, CASP6, CASP9, FADD, GRB2, INS, IRAK1, IRAK4, IRS1, MTOR, MYD88, STAT3, STAT6, TNF, TRADD, TRAF2, TRAF6, TYK2, UNK, XIAP
